# measures

Organism: Homo sapiens
Source: Harmonizome dataset GeneRIF Biological Term Annotations
Set type: biological term
Association: gene-biological term associations from literature-supported statements describing functions of genes
Measurement: association by literature curation

Genes (170):
ABCC8, ACADS, ACE, ACTN3, ACVR1, ADGRL3, ADH1B, ADIPOQ, ADIPOR1, ADM, ADRA2A, ADRA2C, ADRB3, AGER, AGT, AHSG, AKT1, ALDH2, ALPL, ANKK1, APOC1, APOE, APP, AVP, AVPR1A,
BDNF, BGLAP, BIN1, BLM, BRAF, CARM1, CASP10, CCR2, CD59, CDKN2A, CHEK2, CHGA, CHRNA5, CLOCK, CLRN1, CNR1, CNTN5, COMP, COMT, CRP, CXCL8, CYGB, CYP19A1, CYP46A1, DBH,
DCDC2, DDAH1, DDC, DGCR8, DISC1, DMRT1, DMRT3, DOCK8, DRD2, DRD4, EGFR, ERCC1, FAAH, FCER1A, FGA, FGF7, FMR1, FTO, GRM7, GRN, HBEGF, HDAC9, HLA-DRB1, HLA-DRB4, HNRNPC,
HTR1A, HTR2A, IFNG, IL1A, IL1B, IL1RN, IL6, INHBA, INSIG2, ITIH5, ITLN1, KCNH2, KCNJ11, KDR, KRAS, LBP, LCN2, LEP, LEPR, LIPG, LOX, LRRK2, MAL2, MAOA, MAOB,
MAPT, MC4R, MCM5, MECP2, MET, MIR137, MMP3, MMP9, MSR1, MTHFR, MTMR9, MUC16, NAMPT, NEWENTRY, NLGN1, NOS1AP, NOS2, NOS3, NPPB, NPY, NR3C1, NRG1, P2RY14, PAX6, PER3,
PIK3CB, PINK1, PNPLA3, PRNP, PTEN, PTH, PTPN1, PTPN22, RAB27A, RAB4A, RAB5A, RAB7A, RANBP2, RARA, RBP4, RPA1, SAA1, SELP, SELPLG, SERPINA12, SFTPD, SIM1, SLC30A8, SLC5A7, SLC6A3,
SLC6A4, SOD1, SORL1, SOST, SPP1, TACSTD2, TAS2R13, TAS2R38, TFAP2B, TGFB1, TGFBI, TGIF1, TIMP1, TNF, TNFSF12, TNFSF13B, TPD52L1, TPD52L2, USB1, VKORC1
